Organism: Rattus norvegicus
Source: Gene Ontology annotations
Aspect: molecular function
Evidence codes: IBA biological aspect of ancestor; IDA direct assay; ISO sequence orthology

Genes annotated directly (11):
- Cacna1s: enables, IDA PMID:7479909; IBA; ISO
- Cacna1a: enables, IDA PMID:17068255; IDA PMID:21611731; IBA; ISO
- Cacna1c: enables, IDA PMID:17068255; IBA; ISO
- Cacna1d: contributes to, ISO | enables, IBA; ISO
- Cacnb2: contributes to, ISO | enables, IBA
- Cacnb3: enables, IBA
- Cacna1f: enables, IBA; ISO
- Cacna1b: enables, IDA PMID:18701069; IBA; ISO
- Cacnb1: enables, IBA; ISO
- Cacna1e: enables, IBA
- Cacnb4: enables, IBA

GO term: high voltage-gated calcium channel activity
Enables the transmembrane transfer of a calcium ion by a high voltage-gated channel. A high voltage-gated channel is a channel whose open state is dependent on high voltage across the membrane in which it is embedded.
Identifier: GO:0008331
Synonyms: high voltage gated calcium channel activity; high voltage-dependent calcium channel activity
Parent terms: is a voltage-gated calcium channel activity
